Organism: Xenopus laevis
Source: Alliance of Genome Resources disease annotations
Evidence codes: IEA electronic annotation

Associated genes (4):
- fgf23.L (fibroblast growth factor 23, gene 1 L homeolog): implicated via orthology, IEA based on FGF23 (Hsa)
- fgf23.S (fibroblast growth factor 23, gene 1 S homeolog): implicated via orthology, IEA based on FGF23 (Hsa)
- fgf23.2.S (fibroblast growth factor 23, gene 2 S homeolog): implicated via orthology, IEA based on FGF23 (Hsa)
- fgf23.2.L (fibroblast growth factor 23, gene 2 L homeolog): implicated via orthology, IEA based on FGF23 (Hsa)

Disease: autosomal recessive hypophosphatemic rickets
A rickets that has material basis in autosomal recessive inheritance mutation in the DMP1 gene and is characterized by hypophosphatemia, rickets and/or osteomalacia and slow growth.
Identifier: DOID:0050949
Synonyms: DMP1-RELATED CONDITION; recessive hypophosphatemic rickets
Parent terms: is a autosomal recessive disease; is a Familial Hypophosphatemic Rickets
